# lymphoid leukemia

Organism: Homo sapiens
Source: Harmonizome dataset DISEASES Text-mining Gene-Disease Association Evidence Scores
Set type: disease
Association: gene-disease associations from automated text-mining of biomedical literature
Measurement: association by text-mining

Genes (495):
HBZ, TCL1A, IL2RA, CD4, IL2, CNTN2, TMEM132D, CD7, TXN, ATL2, SERPINH1, LMO2, TCL1B, CD5, PTHLH, JUND, CREB1, CENPV, TCTA, PLVAP, NOTCH1, LCK, TRAC, TP53, TAL1,
REL, TCL6, NFKBIA, CD19, CD33, CD2, NSG2, CD34, LORICRIN, CCR5, ADA, ERVW-1, FOXP3, AKT1, NCAM1, TLX1, CCND2, CDKN2A, IRF4, CD52, MYB, CREBBP, BCL2L1, JUN, CSF2,
GZMM, OAT, TARS1, TLX3, KCNG1, DNTT, CD38, BCL3, ZNF282, XIAP, CDK6, LYL1, BIRC5, SH2D1A, HLA-A, JUNB, BCR, HLA-C, ECH1, JAK3, PNP, GPM6A, RELA, TFRC, FOS,
CASP3, MTAP, ASRGL1, HDAC1, TNF, CCL3, B3GAT1, TNFRSF8, BCL11B, PSME3IP1, CD22, CCL22, FASLG, GPM6B, ABL1, LMO1, NOG, CDK4, ALK, ICAM1, HOXA6, CADM1, BIRC3, XPO1, CD86,
CDKN1A, FUT4, TNFSF10, IL1A, USP10, ACP3, ADAM21, BIRC2, RAG2, IFNA1, LMO3, TRIO, PACSIN3, B2M, CD3D, CCND3, CHL1, FUT7, REXO2, BAX, CR1, BTK, IL1B, IDH2, SPTSSB,
NDUFB1, ATN1, PLCG1, NT5E, IL2RB, CD80, PTH, SPOCK3, CXCR3, TGFB1, JAK2, MYADM, KCNK15, RUNX1, CCL3L1, STAT3, USP20, CPSF6, FCSK, GTF2B, IDH1, PARP1, KMT2A, NABP1, IL4,
ATM, GNPDA1, EVPL, CCND1, CD44, SRM, IL15, ANK1, NOTCH4, MVP, RASA2, PTPRC, USP44, ETS1, CCR7, GZMB, RELB, PLEK, ANXA5, CNTN3, CASP8, CD8B, STAT1, NOTCH3, GPR62,
FOXN2, MAFB, IL2RG, DHFR, TCF3, TIA1, NFAT5, LTA, KLF7, CREM, LMO4, CDA, NFKBIB, KAT2B, AMT, LILRA4, TSC22D1, HOXA4, MIR130B, SYK, TAL2, INPP5D, ELF1, IL3, IL6,
RPS25, CCL27, REXO4, FLT3, LIMD2, PANX3, PDCD11, CD69, SLC6A7, HDAC9, INCA1, TSPAN7, GFRA2, GFI1, CTPS2, RAC3, CDK2, CCL17, ZNF10, RAC1, BCL11A, TARP, MYC, MTMR6, CMC4,
AFF4, MED10, CCNB1, SRC, CCR6, SELL, PIDD1, RPL12, GATA1, LYAR, FYN, PDLIM7, CD58, CD151, RPL8, MUM1, CD79A, TCERG1L, LTV1, NOMO1, HOXD9, MTCP1, FSHB, MNX1, PRDX5,
BSN, CDC23, SFPQ, CKAP2, NFKB2, CCDC88C, HOXA9, MIR31, CPSF1, B4GALNT1, IL5, MTA1, RASGRP4, LYN, IGHV3-30, IL9R, ARHGDIB, MAPK1, WT1, RAB5B, ELF2, MPO, SEZ6L2, JAK1, LBR,
RBPJ, GLIS2, SOCS1, HRAS, IL7, FBXW7, ZEB1, NLN, ST8SIA6, BCL2, IL15RA, STRBP, VAC14, NUBPL, TADA1, PTEN, ITGAM, TERT, MIR223, MSH3, TNFSF11, RAG1, TXNIP, HIPK3, MDM2,
FADD, FCER2, ID2, HSP90AA1, CLEC3A, HOXA5, VAV1, CHPF, FOSL1, CLEC2B, CD68, HOXB7, MTOR, PPP1R15A, ROR1, ITGB7, PBX1, PPM1D, PTPN11, POFUT1, RYBP, SRF, TAX1BP1, KIR2DS4, BCAS3,
KAT6B, PPP1CB, HPRT1, FMN2, AKAP17A, PRKDC, TYMS, CLEC10A, ZNF350, CDKN2D, C1QBP, NBPF10, TOP1, ABCB1, CLLU1, ACP1, PPP1CC, LDHA, BMI1, CRADD, LEF1, SELE, IKBKB, DCK, NAV3,
LMLN, TNFRSF18, LFNG, APOBEC3G, TYK2, THY1, ITGAL, S100A10, PTPN12, DNAH8, UTF1, ASXL2, HLF, ZNF384, CD37, NPM1, RANBP1, PTPRD, CLEC4C, CAT, HERC1, SOX4, ITGA4, HOXD4, PATJ,
RNASET2, TMSB4X, LPO, HNRNPH1, API5, DYNLT1, HLA-B, LECT2, ENDOG, CR2, BFSP2, IL9, NFYB, NRP1, IKZF1, MYL9, GATA3, E2F4, NAV1, MMP11, CD9, ST8SIA1, PANX2, CAV1, ANPEP,
NFKBIE, BBC3, FGF19, MYL12B, MYLIP, TSPAN1, BMAL2, CCR8, H3-7, CD40LG, HSPA9, H3-3A, H3-3B, JARID2, ALB, AKTIP, ALPG, UPF1, ALPP, LDHC, ALPL, NR3C1, PPP1CA, CCL21, AICDA,
NOL9, KIR3DL1, DLL4, HSPA4, PRAME, NUDT1, CDKN1B, LCP2, TNFRSF11B, ZFP36, CELA2A, MYL12A, ACP2, CSPG4, DFFB, IL17RB, MADCAM1, STAC, STK25, HSD17B1, FGR, SLC35B2, LMNB1, TRAF3, LIG4,
AXIN1, FIP1L1, CASP7, HLA-DRB1, CD99, RRM1, LDB3, TPH1, TFAP2C, NKX3-1, CD27, PIN1, SMAD3, ICOS, PTH1R, PTTG1, MKNK1, TNFSF4, POLR2A, TNFRSF9, EIF2AK2, FXYD5, PDGFRA, DAP, NFYA,
TIGAR, FAF1, CD40, RGS1, PTMS, AKT2, HOXB8, ATP6AP1, CDC27, CASP9, NELFCD, STAT6, CD96, UBE2N, TPR, PDE3B, ARID4A, NPRL3, NFIB, HDAC7
